positive regulation of regulation of vascular associated smooth muscle cell membrane depolarization
Homo sapiens, Gene Ontology annotations

Any process that activates or increases the frequency, rate or extent of regulation of vascular smooth muscle cell membrane depolarization.

Identifier: GO:1904199
Synonyms: positive regulation of regulation of vascular smooth muscle cell membrane depolarization; up regulation of regulation of vascular smooth muscle cell membrane depolarization; up-regulation of regulation of vascular smooth muscle cell membrane depolarization; upregulation of regulation of vascular smooth muscle cell membrane depolarization
Parent terms: is a positive regulation of membrane depolarization
Regulates: positively regulates regulation of vascular associated smooth muscle cell membrane depolarization
Aspect: biological process
Evidence codes: ISS sequence or structural similarity

Genes annotated directly (1):
- TRPM4 (transient receptor potential cation channel subfamily M member 4): involved in, ISS
